PMC6928094-395 2019 765 MOESM6 ESM.xlsx-DEGs AR11 Vs AR7-List Of Differentially Expressed Genes In AR11 Vs AR7 Negative Value Means Down-Regulation In AR11
Homo sapiens, Enrichr library Rummagene signatures

Study: PMC6928094
Set type: gene sets mined from supplementary tables of open-access papers
Resource: https://rummagene.com/

Labelled down (316):
OGFOD2 PRICKLE2 GOT1L1 HIGD1A MKS1 RPL18 S100A11 ALDOA ATP5F1B PDLIM3 PHF19 SLC43A1 ETV5 IFIT1 IL17RE NFATC1 RPS15A F2RL1 ST6GALNAC3 CDIN1 CDCA2 ATP6V0E1 NDOR1 DAAM2 PIEZO2
CMTM5 STEAP1 ARHGDIB SRPX SENP7 FXYD1 DACT2 PRDX3 KIF2C WRN CYP7B1 UQCR11 NDUFB3 GSTP1 CEBPD IP6K3 P2RX4 TRIM7 ITGA4 HSBP1L1 ANXA5 HES7 RNASEL TMEM37 POLH
RHBDL1 PRG4 TNNT2 SDSL KCNJ8 RPS12 RPL36A RPS23 IFIT1B HSPE1 CLCN5 BRWD3 TLCD3B PIGN DSC3 SUPT3H MYL3 RPS16 TNFAIP2 TOMM7 KIAA0408 LIPT1 PPP1R16B GINS3 BUB1B
RBFOX1 RPL5 TNFRSF8 FCHSD2 HYPK C1QBP RAC3 LECT2 PSMA7 PXDN FBXO28 SEM1 NT5C SLC25A51 TRPM4 GNG5 ZFP3 MICAL2 SPIDR DPEP3 NDUFA6 LYPLAL1 TULP2 SLC16A6 NDUFS7
RGS4 MCM10 AOC3 SMDT1 RXRB IRAK2 RPL23 RPS14 AMOTL1 SLC8B1 WDR89 RPS8 MYO1D ATXN7L2 TNFSF12-TNFSF13 RPS18 SPARCL1 HHAT SOS2 OTULINL XRCC3 TXN CCDC27 GALNT12 DES
GATA3 GGT7 CEP41 CENPA PHACTR2 ATP5MG NDUFB4 RPS25 RPS11 CKAP2L ADCY4 SGTB CCT5 DNAAF8 MB CCDC191 ECE2 FSIP1 KCNN4 CSTB WDR91 SCNN1A CRYGD IL18RAP TEK
EML2 CAGE1 DYNC1I1 PRAM1 TBCA RPL36AL MRM1 DPYSL2 NIPAL4 ZNF354C RSPH3 KAZALD1 ZNF600 AXIN2 SLC25A52 RNF152 THUMPD2 HDC ATP6V1E2 ITIH3 NDUFV2 KIF5B GNG5B ACADL RO60
ATP5MF SLC25A3 RECQL5 LRCH2 CEP72 PIM2 VDAC1 NELL2 PHKA1 ZBTB46 DET1 MYL6 RAMP3 ENGASE CDKL3 ANPEP DHRS7 REM1 RAB3IL1 ATP5MGL PARP8 SMPDL3B ALX3 RPS27L THSD7A
EDF1 CYB561 ASB1 ADGRF5 PAFAH1B3 SLC1A1 RPS6 ANKRD16 ZNF276 C5AR1 PNKD SERPINE2 FAU CHTF18 GALNT6 UQCRFS1P1 DNM3 SLC25A4 TTYH1 RPS21 WNT7B KRT19 BAALC UQCC2 RPL27
ALOXE3 TDRKH RPL11 ATP5IF1 C6 RPL37 SMPX TAGLN TIFA PLPP6 MSLN PLCB2 SCML2 PIF1 TBXAS1 UQCRQ CXCL16 GPI DLK2 NOPCHAP1 SPAG5 GSPT2 FAM135A ACTC1 WDR19
PSMB1 NPM3 TMEM231 NDUFS2 LPCAT2 SPRY4 PCDHGA9 ATP11C XKR8 MDH2 KLHL38 ARG1 ATP10D ZSWIM1 CSRP3 RPL18A PDE4B KANSL1 APBB2 CA13 RPS5 UBL5 RHCG TMEM267 TNFSF12
ROMO1 OR2W3 RBM44 PHYH UQCRFS1 BARD1 MBTD1 LGALS1 TAP1 MOV10 RPL19 CDK20 RPS24 LRRC17 COX20 RGS7 STXBP2 EFCAB11 SELPLG PDLIM4 NDUFA2 HELB FAM149A ITPRIPL2 RPL21
SEMA4A IRAG1 AGMAT ZNF493 OSMR TGM7 HCFC1R1 NCF2 RIPK2 HSPB6 UQCRC1 SNRK KYAT3 RAB11FIP2 GAS2L3 STEAP1B
